Relations of Homo sapiens RIMS2 in MSigDB transcription factor motif sets, through Pathway Commons

RIMS2 has its expression controlled by ALX1; AR; CDX2; ESRRA; ETS2; GFI1; HSF1; HSF2; IRF1; IRF2; MAFG; MEF2A; MYOD1; NFE2L1; NR3C1; PBX1; POU2F1; REL; RELA; TCF3; TRAF4; ZBTB18.